GO term: negative regulation of sodium ion import across plasma membrane
Species: Macaca mulatta
Database: Gene Ontology annotations
Description: Any process that stops, prevents or reduces the frequency, rate or extent of sodium ion import across the plasma membrane.
Identifier: GO:1903783
Synonyms: down regulation of sodium ion import across plasma membrane; down-regulation of sodium ion import across plasma membrane; downregulation of sodium ion import across plasma membrane
Parent terms: is a negative regulation of sodium ion transmembrane transport; is a regulation of sodium ion import across plasma membrane
Regulates: negatively regulates sodium ion import across plasma membrane
Aspect: biological process
Evidence codes: IEA electronic annotation

Genes annotated directly (2):
- PCSK9 (proprotein convertase subtilisin/kexin type 9): involved in, IEA
- NEDD4L (NEDD4 like E3 ubiquitin protein ligase): involved in, IEA
